ASPC1
Homo sapiens, Harmonizome dataset CCLE Cell Line Gene Mutation Profiles

Set type: cell line
Association: gene-cell line associations by mutation of gene in cell line
Measurement: gene mutation by hybrid capture sequencing

Genes (77):
- ADAM17 (ADAM metallopeptidase domain 17)
- ADAM22 (ADAM metallopeptidase domain 22)
- ADAM28 (ADAM metallopeptidase domain 28)
- ADGRG4 (adhesion G protein-coupled receptor G4)
- ALPK2 (alpha kinase 2)
- ARHGAP29 (Rho GTPase activating protein 29)
- BCR (BCR activator of RhoGEF and GTPase)
- CEP43 (centrosomal protein 43)
- CHD9 (chromodomain helicase DNA binding protein 9)
- CLTCL1 (clathrin heavy chain like 1)
- COQ8A (coenzyme Q8A)
- CSNK1A1L (casein kinase 1 alpha 1 like)
- DIP2C (DIP2 acetate--CoA ligase C (putative))
- DYRK1A (dual specificity tyrosine phosphorylation regulated kinase 1A)
- EIF4E (eukaryotic translation initiation factor 4E)
- EPHA6 (EPH receptor A6)
- ETV1 (ETS variant transcription factor 1)
- FBXO43 (F-box protein 43)
- FBXW7 (F-box and WD repeat domain containing 7)
- FGFR3 (fibroblast growth factor receptor 3)
- FLI1 (Fli-1 proto-oncogene, ETS transcription factor)
- FLT4 (fms related receptor tyrosine kinase 4)
- FN1 (fibronectin 1)
- FNBP1 (formin binding protein 1)
- FSCB (fibrous sheath CABYR binding protein)
- GRIA3 (glutamate ionotropic receptor AMPA type subunit 3)
- GUCY2C (guanylate cyclase 2C)
- HNF1A (HNF1 homeobox A)
- HSP90B1 (heat shock protein 90 beta family member 1)
- ILK (integrin linked kinase)
- INHBA (inhibin subunit beta A)
- INSR (insulin receptor)
- KLK7 (kallikrein related peptidase 7)
- KMT2A (lysine methyltransferase 2A)
- KRAS (KRas proto-oncogene, GTPase)
- KSR2 (kinase suppressor of ras 2)
- LMNB1 (lamin B1)
- LSP1 (lymphocyte specific protein 1)
- MAML3 (mastermind like transcriptional coactivator 3)
- MAP3K2 (mitogen-activated protein kinase kinase kinase 2)
- MAPKBP1 (mitogen-activated protein kinase binding protein 1)
- MCM3AP (minichromosome maintenance complex component 3 associated protein)
- MYLK (myosin light chain kinase)
- NCAM1 (neural cell adhesion molecule 1)
- NCOA3 (nuclear receptor coactivator 3)
- NEK3 (NIMA related kinase 3)
- NFIA (nuclear factor I A)
- NOTCH4 (notch receptor 4)
- NR1H2 (nuclear receptor subfamily 1 group H member 2)
- NUP214 (nucleoporin 214)
- PAK1 (p21 (RAC1) activated kinase 1)
- PAX3 (paired box 3)
- PDE4DIP (phosphodiesterase 4D interacting protein)
- PDGFRA (platelet derived growth factor receptor alpha)
- PICALM (phosphatidylinositol binding clathrin assembly protein)
- PMS1 (PMS1 homolog 1, mismatch repair system component)
- PPM1E (protein phosphatase, Mg2+/Mn2+ dependent 1E)
- PREX2 (phosphatidylinositol-3,4,5-trisphosphate dependent Rac exchange factor 2)
- PRKCD (protein kinase C delta)
- PRKCI (protein kinase C iota)
- PRKDC (protein kinase, DNA-activated, catalytic subunit)
- RAPGEF2 (Rap guanine nucleotide exchange factor 2)
- SHC1 (SHC adaptor protein 1)
- SMAD4 (SMAD family member 4)
- STAT5A (signal transducer and activator of transcription 5A)
- STK39 (serine/threonine kinase 39)
- STRADA (STE20 related adaptor alpha)
- TCF21 (transcription factor 21)
- TCL6 (T cell leukemia/lymphoma 6)
- TMEM123 (transmembrane protein 123)
- TP53 (tumor protein p53)
- TP63 (tumor protein p63)
- TSC2 (TSC complex subunit 2)
- TTN (titin)
- VEGFC (vascular endothelial growth factor C)
- VPS13B (vacuolar protein sorting 13 homolog B)
- ZNF217 (zinc finger protein 217)
